hsa-miR-33b
Homo sapiens, Harmonizome dataset TargetScan Predicted Nonconserved microRNA Targets

microRNA 33b. microRNAs (miRNAs) are short (20-24 nt) non-coding RNAs that are involved in post-transcriptional regulation of gene expression in multicellular organisms by affecting both the stability and translation of mRNAs. miRNAs are transcribed by RNA polymerase II as part of capped and polyadenylated primary transcripts (pri-miRNAs) that can be either protein-coding or non-coding. The primary transcript is cleaved by the Drosha ribonuclease III enzyme to produce an approximately 70-nt stem-loop precursor miRNA (pre-miRNA), which is further cleaved by the cytoplasmic Dicer ribonuclease to generate the mature miRNA and antisense miRNA star (miRNA*) products. The mature miRNA is incorporated into a RNA-induced silencing complex (RISC), which recognizes target mRNAs through imperfect base pairing with the miRNA and most commonly results in translational inhibition or destabilization of the target mRNA. The RefSeq represents the predicted microRNA stem-loop. [provided by RefSeq, Sep 2009] (NCBI Entrez Gene Database, 693120)

Link: http://www.targetscan.org/cgi-bin/targetscan/vert_70/targetscan.cgi?mirg=hsa-miR-33b
Set type: microRNA
Association: target gene-microRNA associations predicted using nonconserved miRNA seed sequences
Measurement: association by computational motif search

Genes (394):
DENND1B, CRISP3, CNGB3, NAT8, SPACA5, IL2RB, ROS1, C5orf47, FOXP4, KCNJ3, MTRNR2L3, PNMA1, CLSPN, VPS13B, PLG, CCDC91, HTATSF1, LIPI, APH1B, STON1, WDR72, METTL21A, WDR20, PLAC8, CCNYL1,
MAP3K1, TPH2, GOLGA6C, FBXO47, CROT, MTRNR2L9, TMEM33, RPE, BEND7, RPS6KA3, APOOL, DLK1, STATH, ZNF140, CCL5, MAPK14, TXNRD2, KCNQ5, SLC16A1, EGLN3, CD1A, EID1, POLR3B, DSC3, CREBRF,
SGCB, WIPF2, IRX2, TIMM13, EGFLAM, PLPPR4, RCHY1, SECISBP2L, SLC13A1, PTPRJ, GCSH, KALRN, MME, EMC4, BMPER, SLC39A14, ZNF615, MEIS2, RMI2, PRDM2, MAOA, SELENOF, FAM120A2P, ADCY9, ARMC8,
ABRA, LCA5, SOX9, PLEKHM3, YDJC, SVIP, ADA2, KCNK13, FCF1, SLC14A1, FAM8A1, GSPT2, XKR5, ZBTB34, TAS2R20, MYOCD, RMDN1, NAP1L3, ITPRIP, RNF128, RAB33B, CDK5R1, SERPINA10, PIEZO2, HBS1L,
TNFRSF21, SLC10A7, PHF6, KCNK5, ESCO1, USP45, ARID1B, KCNA4, SLITRK2, NAP1L2, FGL2, ANKRD29, ARMCX5, C19orf25, HAS2, KIF6, ZFAND4, SNPH, PCM1, MPPED2, ENOSF1, KL, ERCC4, ANO6, PGR,
PPP6C, B3GALT2, GPX7, TRAPPC13, DNTT, PIBF1, ADH6, THSD7A, SERPINF1, POSTN, CC2D2A, MFAP1, CCL2, TENT5A, CHD1, AGBL2, APLF, SLC25A43, TPMT, SRP19, GPD2, TSHZ1, MGAT2, VMAC, RCAN1,
WIF1, C8orf88, TBCK, HRNR, NR6A1, WASHC4, CLEC3A, SLC4A10, MKRN2, PRKCE, MANEA, ABCE1, VCPIP1, KLK9, GPR15LG, RAB37, ADAM12, FGA, GCSAML, BRD10, LRRC19, SCN8A, SUMO1, SORCS2, DYRK3,
USF3, GOPC, CAND1, CLXN, ING3, PUS7L, KCNE1, FAM53C, CPE, PCDHAC1, FHIP2A, KLHL14, PCDH7, AGTPBP1, PGM3, RRP7A, PAX4, FCHO2, RNF34, PTPN13, RNF180, SMU1, UBA2, ZNF300, TYW5,
MSR1, TXLNB, EHHADH, PPP1R3C, FLVCR1, PUS7, PEX6, PSMD1, KCNS3, RIOK2, CHODL, MLLT10, SHISA9, MRPL33, RRP15, STXBP5, FCGR2B, BANK1, BCAP29, MTRF1L, SYCP2, TNS1, TACC1, TFPI, SYNJ2BP,
NOMO1, NEBL, PPP2R2C, ARL5B, TFPI2, TERB2, NDUFA5, VPS13A, SLC26A4, CASS4, IL12B, AIDA, ZNF385C, TMPO, IFT57, MSTN, USH2A, ZNF547, KIF3C, KCTD16, RASA1, FOXF1, LGI1, ENDOD1, PAQR7,
BEND6, RAB1A, C11orf58, BLZF1, LCP1, NAAA, ZNF207, ENTR1, EEA1, CUL5, CCL18, SALL3, ANKRD6, BCOR, TMED7, MBNL3, DDX24, AFF2, SKIC3, RAB23, WHAMM, MMP28, NOM1, SH3GL1, CD3G,
LGALSL, THEM4, MMP20, HACD1, ZRANB2, ZNF441, SLC30A8, KIAA0408, CCDC102A, NIPAL2, RCN1, COL4A1, ATP6V0E1, CLCF1, ASAP1, CALCRL, MTCL3, ATP11C, NEU1, TBC1D8B, IRS1, SLC39A8, KCTD20, MMUT, APOBEC2,
ABI1, GRAMD2B, XK, CCL11, TTC4, ZBED1, ENTPD1, ZNF148, ZNF624, SH2D4B, CT55, NPHS2, YWHAH, ZNF81, EIF5AL1, NEFL, SLC17A6, ZEB2, ZNF286A, STAG3L4, NAV3, LIN52, CLPX, HTN3, TTC13,
MEP1A, EBF3, CC2D1B, BARX2, LOC100533997, ZNF831, CERK, CCL4L1, ANKFY1, PCK1, RAB5A, PAM, SMAD4, CCL4L2, PDE7A, ALKBH1, MLANA, GPR132, TIGAR, TOB2, KCNS2, MAGEA5P, PGAP1, FRZB, KCNJ1,
CCT3, CBARP, PLCXD3, C10orf90, SLC19A4P, EBAG9, PRPF39, PRPF4, PDPN, SLITRK5, GTSF1L, SYNPO2, ERAP1, PHF14, IQCH, CRISP2, RAG1, KCNJ16, SGTB, RAPGEF6, ZFYVE16, SLITRK3, JMY, FMNL2, RPS6KB1,
ZNF286B, PPM1E, BBX, DNAH11, SLC22A15, ICE1, SMCHD1, ERO1B, NDUFA10, WDR47, ZNF675, RPF1, ZNF583, UBE2D1, TNFRSF9, PCDH18, PCP4, ARSD, BCL10
